Gene list: Signaling by APC mutants
Species: Homo sapiens
Database: Harmonizome dataset Reactome Pathways 2024
Link: https://reactome.org/PathwayBrowser/#/R-HSA-4839744
Set type: pathway
Association: protein-pathway associations from curated pathways
Measurement: association by literature curation

Genes (14):
AMER1, APC, AXIN1, CSNK1A1, GSK3B, PPP2CA, PPP2CB, PPP2R1A, PPP2R1B, PPP2R5A, PPP2R5B, PPP2R5C, PPP2R5D, PPP2R5E
